Disease: dermoid cyst of ovary
Species: Rattus norvegicus
Database: Rat Genome Database disease ontology annotations
Description: A dermoid cyst that is located in the ovary.
Identifier: DOID:5117
Synonyms: dermoid cyst; ovarian dermoid cyst; ovarian teratoma
Parent terms: is a ovarian benign neoplasm; is a dermoid cyst
Evidence codes: ISO sequence orthology; ISS sequence or structural similarity

Genes annotated directly (2):
- Foxo3 (forkhead box O3): ISS from MouseDO
- Nsd1 (nuclear receptor binding SET domain protein 1): ISO from ClinVar PMID:25741868
